Organism: Homo sapiens
Source: Harmonizome
curated annotations of genes with biological processes

## amino acid salvage
Any process which produces an amino acid from derivatives of it, without de novo synthesis. (Gene Ontology, GO_0043102)
Genes: BHMT, BHMT2

## negative regulation of leucine import
Genes: SLC43A1, SLC43A2

## cellular response to blue light
Any process that results in a change in state or activity of a cell (in terms of movement, secretion, enzyme production, gene expression, etc.) as a result of a blue light stimulus. Blue light is electromagnetic radiation with a wavelength of between 440 and 500nm. (Gene Ontology, GO_0071483)
Genes: CRY1, CRY2

## tRNA nucleoside ribose methylation
The process that results in the modification of the sugar of a nucleoside in tRNA at the 2'O position. (Gene Ontology, GO_0002128)
Genes: THADA

## positive regulation of matrix metallopeptidase secretion
Genes: TLR2, TLR4

## deoxyinosine metabolic process
Genes: PNP, SORD

## negative regulation of arginine catabolic process
Any process that stops, prevents or reduces the frequency, rate or extent of arginine catabolic process. (Gene Ontology, GO_1900082)
Genes: ATP2B4

## axo-dendritic transport
The directed movement of organelles or molecules along microtubules in nerve cell axons. (Gene Ontology, GO_0008088)
Genes: APBA1, APP, DCTN1, HSPA8, MAPT, SPG11

## cartilage morphogenesis
The process in which the anatomical structures of cartilage are generated and organized. (Gene Ontology, GO_0060536)
Genes: WNT7B

## oviduct development
The reproductive developmental process whose specific outcome is the progression of an oviduct over time, from its formation to the mature structure. An oviduct is a tube through which an ova passes from the ovary to the uterus, or from the ovary to the outside of the organism. (Gene Ontology, GO_0060066)
Genes: LHX1

## response to peptidoglycan
Any process that results in a change in state or activity of an organism (in terms of movement, secretion, enzyme production, gene expression, etc.) as a result of a peptidoglycan stimulus. Peptidoglycan is a bacterial cell wall macromolecule. (Gene Ontology, GO_0032494)
Genes: DEFB124, IL6, INAVA, IRAK3, IRF5, RELA

## atrioventricular node development
The process whose specific outcome is the progression of the atrioventricular (AV) node over time, from its formation to the mature structure. The AV node is part of the cardiac conduction system that controls the timing of ventricle contraction by receiving electrical signals from the sinoatrial (SA) node and relaying them to the His-Purkinje system. (Gene Ontology, GO_0003162)
Genes: GATA4, GATA6, MAML1, NKX2-5, NOTCH2

## positive regulation of myoblast proliferation
Any process that activates or increases the frequency, rate or extent of myoblast proliferation. (Gene Ontology, GO_2000288)
Genes: ATF2, GATA6, MEGF10, MEIS2, SOX15

## negative regulation of cell fate specification
Any process that restricts, stops or prevents a cell from adopting a specific cell fate. (Gene Ontology, GO_0009996)
Genes: DKK1, FZD7, MESP1

## phenylalanyl-tRNA aminoacylation
The process of coupling phenylalanine to phenylalanyl-tRNA, catalyzed by phenylalanyl-tRNA synthetase. In tRNA aminoacylation, the amino acid is first activated by linkage to AMP and then transferred to either the 2'- or the 3'-hydroxyl group of the 3'-adenosine residue of the tRNA. (Gene Ontology, GO_0006432)
Genes: FARS2, FARSA, FARSB

## regulation of asymmetric cell division
Any process that modulates the frequency, rate or extent of asymmetric cell division. (Gene Ontology, GO_0009786)
Genes: INSC, POU5F1

## GPI anchor release
The GPI anchor metabolic process that results in enzymatic cleavage of the anchor, releasing an anchored protein from the membrane. (Gene Ontology, GO_0006507)
Genes: GPLD1

## nephron tubule epithelial cell differentiation
The process in which relatively unspecialized cells acquire specialized structural and/or functional features that characterize the cells of the nephron tubule as it progresses from its formation to the mature state. (Gene Ontology, GO_0072160)
Genes: MEF2C, MTSS1

## genomic imprinting
Any process that modulates the frequency, rate or extent of the chemical reactions and pathways involving macromolecules by a mechanism that is mediated by DNA, is mitotically or meiotically heritable, or is stably self-propagated in the cytoplasm of a resting cell, and does not entail a change in DNA sequence. (Gene Ontology, GO_0071514)
Genes: CTCF, ZDBF2

## suppression by virus of host autophagy
Any process in which a virus stops, prevents, or reduces the frequency, rate or extent of autophagy in the host. (Gene Ontology, GO_0039521)
Genes: BECN1

## negative regulation of serotonin secretion
Any process that stops, prevents, or reduces the frequency, rate or extent of the regulated release of serotonin. (Gene Ontology, GO_0014063)
Genes: HRH3, HTR1B, LILRB1

## water-soluble vitamin catabolic process
Genes: MTHFS, PM20D2

## positive regulation of ovarian follicle development
Any process that activates or increases the frequency, rate or extent of ovarian follicle development. (Gene Ontology, GO_2000386)
Genes: ZP3

## synaptic transmission, glycinergic
The process of communication from a neuron to another neuron across a synapse using the neurotransmitter glycine. (Gene Ontology, GO_0060012)
Genes: GLRA1, SLC6A2, SLC6A9

## negative regulation of cytokinesis
Any process that stops, prevents, or reduces the frequency, rate or extent of the division of the cytoplasm of a cell, and its separation into two daughter cells. (Gene Ontology, GO_0032466)
Genes: AURKB, CHMP4C, E2F7, E2F8, VPS4A, ZFYVE19

## metanephric glomerulus vasculature morphogenesis
Genes: PDGFRA, PDGFRB, TCF21

## negative regulation of developmental pigmentation
Any process that decreases the frequency, rate or extent of the developmental process that results in the deposition of coloring matter in an organism. (Gene Ontology, GO_0048086)
Genes: TPCN2

## glucose catabolic process
The chemical reactions and pathways resulting in the breakdown of glucose, the aldohexose gluco-hexose. (Gene Ontology, GO_0006007)
Genes: GCK, LRP5, TKTL1

## positive regulation of digestive system process
Any process that increases the frequency, rate or extent of a digestive system process, a physical, chemical, or biochemical process carried out by living organisms to break down ingested nutrients into components that may be easily absorbed and directed into metabolism. (Gene Ontology, GO_0060456)
Genes: AQP1, FLNB, PPP3CA, SLC22A5

## positive regulation of detection of glucose
Genes: EXTL3, REG3A


Collection: GO Biological Process Annotations 2023
